defecation
Mus musculus, Gene Ontology annotations

The expulsion of feces from the rectum.

Identifier: GO:0030421
Parent terms: is a excretion; is a digestive system process
Aspect: biological process
Evidence codes: IMP mutant phenotype

Genes annotated directly (2):
- Lipa (lipase A, lysosomal acid type): acts upstream of or within, IMP PMID:25147230
- Mdk (midkine): involved in, IMP PMID:10096022
